Gene list: PA-1 [PA1]
Species: Homo sapiens
Database: Enrichr library DepMap CRISPR GeneDependency CellLines 2023
Set type: genes whose CRISPR knockout reduces the fitness of a cancer cell line
Resource: https://depmap.org/

Genes (325):
ALG5, METTL1, RSAD1, LARP1, ARHGEF5, RNF168, KDM2B, BTBD7, CDH6, LLPH, AQP7, ZNF593, ZFP36L2, PCNX3, ARPC2, MRPL17, ZNF622, MRPL24, ARMC5, ACSL3, FAAP100, CCDC137, ENTR1, RAC3, MIX23,
PIK3CA, LTN1, APH1A, CPAMD8, IRS2, AKR1B15, RILP, LYRM2, VCL, NUDT16L1, OR7G2, RANBP1, DNM3, ARL4D, HK2, RHOA, OR4N2, EXTL2, SCG5, ABHD3, FIMP1, MDM2, KLF16, RPUSD4, OR4D1,
PYURF, TOX4, CHTF18, KCNJ9, KMT2B, MGAT1, SLC4A5, PRRC2A, EPOP, INHBE, KIF2C, ABHD11, TRIM61, UBE2J2, AKIRIN1, PDZD4, KRAS, ZNF486, BARD1, PTBP1, RFC1, ATP5MK, MAPK15, UBE2Q1, C17orf58,
HSD17B12, MT2A, NFRKB, CORO6, SNORC, RELA, IDH3A, ALDOC, ZNRD2, TEX14, XRCC1, BLTP2, ATP23, HSF1, CRYGD, NPB, MT1X, YAP1, MRPS30, GOLGA6B, USP32, PAQR6, PKHD1, LSM12, SMARCD2,
ARF3, TCP11L1, SRRM2, CIRSR, DEFB129, TRMT61B, ZNG1A, NUTM2A, CTXN1, CNOT2, H1-2, BRI3, CNOT9, GATAD2A, SMARCC1, NAA30, CACYBP, UBR5, SLC39A10, MARCHF9, SSH1, LELP1, H2AC7, HNRNPA1L2, CLDN6,
DNAJA1, HOXC10, EP300, WDR26, FAM50A, WDTC1, HIKESHI, MSI1, RDM1, SIX1, MUC20, CDCA2, KIF18B, CEP131, USE1, SOWAHC, PPM1N, LRRC37A2, SSH2, HOXD9, NCKAP1, TYMP, LURAP1, DROSHA, TMEM167A,
SZT2, TCERG1, FERMT2, VPS54, CSH2, COG2, PEAR1, PPP1R3E, UFM1, BNIP3, NXT1, HNRNPA0, DBP, BRD7, MED19, MXRA7, RTRAF, SINHCAF, ARHGAP11A, CCDC71L, ZMYND8, RCN2, TBC1D10B, GAL3ST4, DUXA,
POLR2M, MAP1LC3B, DHODH, HOXC9, TACC3, UNC50, SPIC, OR2T2, SLC25A22, SLC25A41, ABHD15, REV3L, NACA2, FAM168A, PTK2, NUDT17, SLC38A12, H4C3, RFWD3, MAP3K11, TAF13, CENPF, TXNRD1, GSTM3, OR4K1,
GLRX5, CCL3L3, EIF4E2, STK3, SPNS1, NFKBIE, ATP5MG, PPA2, STUB1, AFDN, QRICH1, PTGES3, C2orf68, CLK2, MYCN, DENND4B, CAST, E2F3, H2AC25, CKS2, UBA5, PPM1D, HAPLN2, FAF2, PRKRIP1,
DCAF10, RABL2A, NRDC, SUZ12, ADSS2, RRAGA, ASCC3, ITGB5, MCCD1, DAP, NFE2L3, GPI, LENG8, TMEM201, RSPH9, SLC25A5, YPEL1, TBC1D10C, WASHC5, CIMAP3, SCNM1, SNAP29, ERCC6L2, STAG2, CEPT1,
SETD1B, ABRAXAS1, EHMT2, USP18, NDUFAF2, TUSC2, RHOF, SOX2, MZT2A, LRRC37A3, UMPS, MEIOC, PSTK, GOLGA8N, SMARCA4, DPH6, UBA6, AK2, GPX8, RHBDF1, ODF1, TOR2A, ENO1, FANCF, SELENOW,
ARL6IP6, YEATS2, PTTG1, SHLD2, PDCD5, UBE2K, RHOC, UBE2Z, RAB11A, BIRC2, KLF5, DDA1, DPYD, CRACR2B, BAP1, SLC2A1, NISCH, MRE11, GCN1, UBE2O, SHC3, HAP1, LDB1, KLRC2, FEV,
ZNF658, TAFAZZIN, TEKT2, LST1, EEF1AKMT3, B4GALT3, PSAT1, LAMTOR4, OR4C46, ASPM, ARHGEF7, TEFM, XAGE3, ICE2, ATP5MC1, EEFSEC, SFN, ADRM1, MARCHF5, KRTAP9-6, VEZF1, LIN9, UBE2S, TLCD1, COA5
